late endosome to lysosome transport via multivesicular body sorting pathway
Saccharomyces cerevisiae S288C, Gene Ontology annotations

The directed movement of substances from late endosomes to lysosomes by a pathway in which molecules are sorted into multivesicular bodies, which then fuse with the lysosome.

Identifier: GO:0061764
Parent terms: is a endosome to lysosome transport via multivesicular body sorting pathway; is a late endosome to vacuole transport; is a late endosome to lysosome transport
Aspect: biological process
Evidence codes: IMP mutant phenotype

Genes annotated directly (1):
- VPS4 (AAA family ATPase VPS4): involved in, IMP PMID:9211789

Complexes and other annotated entities (1):
- VPS4 complex: involved in, IMP PMID:9211789
